Organism: Homo sapiens
Source: Enrichr library DepMap CRISPR GeneDependency CellLines 2023
Set type: genes whose CRISPR knockout reduces the fitness of a cancer cell line
Resource: https://depmap.org/

Genes (797):
EEFSEC, MRPS30, C3orf38, RTRAF, STRIP1, ULK3, NPB, INTS14, NSMCE4A, MLX, POTEH, PRORP, ELOA, UBE2Q1, SLC4A7, POLR1G, DPH6, FANCM, NDUFS7, CPOX, TOX4, LGALS9, CERS2, TAF13, FCGR1A,
UBE2V1, CLUH, RUNX1, PARS2, CWC25, TSFM, ATP13A1, MRPL13, RCC1L, MIOS, COQ7, DOT1L, PIAS1, SDHAF2, MYB, SIK3, TGFBRAP1, GLRX3, CYC1, E2F3, COX15, CITED2, SLC3A2, MEAF6, CEBPD,
SPI1, ZNF217, WARS2, MRPS9, H2AC7, MRPS28, COA3, MRPS27, TDP2, SIGLEC11, HSD17B12, NDUFA9, NDUFB8, GOT2, AQP12B, HSF1, MRPL1, KRTAP5-3, UBE2G2, PAPOLA, BCL2, MRPL54, COASY, ABHD11, NDUFB4,
THAP12, PET100, SSBP3, PAN2, AHSA1, DENND4A, MUC20, COQ3, NAMPT, RARS2, RBSN, EFR3A, H3C3, FANCF, SPRING1, TRUB2, MEN1, MMGT1, SLC5A3, ATP5ME, TNPO1, SATB1, LMO2, DAZAP1, ZC3H4,
WSB1, TSC1, MRPL44, SLC20A1, GPAT2, SCAF1, GART, PRPF39, GLRX5, BLM, CHTF8, GET4, EXOC8, COX10, H3-4, PEF1, NDUFA8, ZNF658, TSLIG3B, NDUFB11, MRPS26, MRPL58, MRM3, WDR48, DRAP1,
ENO1, METTL15, TRMT10C, MTRF1L, LSM12, TFAP4, EZH2, EMC4, ADAT3, LCMT1, MEF2C, H2BC14, KMT5B, ACSL4, GATC, CCNC, MTIF2, DACH1, MED24, KRT8, CTBP2, UROS, COA5, RER1, EED,
RPL21, C18ORF21, C9orf78, UBE2K, RPL23A, TEN1, YTHDF2, YEATS2, RHOA, CEP97, NDUFAF3, METTL1, IREB2, AARS2, PPP2R2A, DCPS, COX14, SMARCD2, ZC3H10, UXS1, FADD, RBM10, YWHAZ, KAT2A, RNASEK,
DYRK1A, RPL15, AMY2A, COX18, SUZ12, PET117, NDUFV1, ALAS1, MRPL20, NFATC2IP, IWS1, ORC2, INTS13, OR2M7, ATP5PF, KEAP1, COG4, SLC25A51, SDHB, ZNF644, MRPL11, SUPT7L, SLC25A5, PCM1, CAB39,
RMND1, TOMM70, EEF1AKMT3, SETDB1, OR2L5, GNB2, PTPN7, TEFM, MRPS33, RPSA, DICER1, ACAD9, POLR2M, RPL13A, MTG1, METTL17, UCK2, MAPKAPK5, ATP5MG, ARID1A, MAPK1, PHF23, TMX2, EHMT2, MRPS18B,
RAB10, IRS2, POLG2, PTBP1, MAP2K1, GOLGA8M, MRPL9, SAMHD1, DLD, WDR4, MAFG, OR2T2, STX4, CHCHD3, DDX1, EEF1E1, ATP5PO, ANKRD49, UQCR10, MRPS25, ATP23, DNAJA1, CDIN1, TMEM167A, LENG8,
PM20D1, SCO1, VPS8, C1QTNF9B, SPRR1A, PPA2, INTS15, MRPL16, ICE2, MIPEP, LCE2C, PNKP, ATP2C1, GRSF1, DMAC1, UTP14A, MRPL19, CPNE7, CHAMP1, RPUSD4, TFB1M, ZBTB7A, EXOC2, AHCYL1, CXADR,
ZFP36L2, NAF1, VPS52, GFI1, NGRN, RAD51B, MTCH2, TIMM17A, MRE11, SINHCAF, KMT2B, PSTK, MRPL52, NDUFA1, KRTAP10-9, NDUFB1, MRPL14, ARHGAP45, RARA, MRPS6, FANCA, RABIF, MLLT1, LRRC37A3, LCE1F,
RPL22L1, CNPY2, RPIA, CFAP410, HSD17B10, MTA2, PRCC, USP1, ALAD, MYBL2, SNRNP48, MALSU1, RRN3, NCKAP1L, NDUFV2, COP1, FOXRED1, MRM2, TAF6L, FAM50A, TBC1D5, SMG1, MRPL3, NOA1, API5,
POLQ, VPS16, TIMMDC1, HNRNPR, PYURF, DNLZ, EEF1A1, MRPL28, MUS81, MICOS10, FPGS, PTTG1, OR2T35, SDHA, PEDS1, CNOT2, EMC1, ARMC6, SNRPD3, SAFB, KMT2A, MDM4, LYL1, MARCHF5, ARTN,
NDUFAF7, GADD45GIP1, VPS29, MBNL1, BMI1, WAPL, WDR59, TTC14, NDUFB2, MRPS35, SETD2, PRUNE1, MIMS1, ATXN7L3, CAMLG, KAT7, RPL35A, PROCA1, BRCA2, UQCRQ, CHKA, CARM1, MAP1LC3B, FANCL, NSMCE1,
MRPL40, CCNT1, STK11, LDB1, DROSHA, CBFB, RFK, COX19, GLMN, PPCS, HIGD2A, STIP1, MRPL12, OLA1, OXSM, WDR36, CHTF18, LENG1, AFDN, ARID3A, KAT6A, COQ10B, CEP55, SLC30A9, TIMM50,
CCND3, VPS53, FASTKD4, EIF4E2, HDAC8, OR4N2, ZFC3H1, MPHOSPH8, H3C11, PPCDC, NDUFS1, IRF8, NDUFA3, MRPL51, ZMYND8, RBM34, ZDHHC11, BAP1, SPTLC2, DPH5, PITRM1, LLPH, H2AC8, RUNX2, TIMM8A,
STARD7, SLX4, RPL6, RTN4IP1, DLST, NDUFA13, MTERF3, ADSS2, NFRKB, SLC6A6, STN1, TAFAZZIN, MEF2D, SLC25A38, NARS2, MRPL46, CDS2, FOSL2, NDUFB6, RNF168, ALDOC, ZNHIT1, NAA35, HNRNPA1, INTS4,
IMMT, RHOT2, MTO1, MRPL17, LIG3, PRDM10, H3-3B, MED15, MATR3, CARS2, H2BC3, USP17L10, CDK6, NFE2L3, SAMD4B, YIPF5, FAAP100, BRD9, DAZAP2, COQ5, DAXX, MED19, PTCD1, TRMT6, OR2C3,
CDK13, RANBP3, MRPS18C, DPY30, MED13L, COX5B, DOLK, DNAJB6, MRPL30, CMC1, VCF2, PDE12, EIF5B, MRPL47, MORF4L1, YME1L1, IFITM2, KRTAP4-3, PPP6C, NDUFS3, AMBRA1, NPM1, OGA, HUS1, WASHC2C,
NDUFA5, GALE, KNTC1, GCSH, ZEB2, CS, RPL7L1, CACNB3, TSC2, MED10, RPS2, MRPL18, SAP130, AURKAIP1, COA6, SLIRP, JMJD6, SP1, GLS, ACD, THOC6, REXO2, TAF1D, EP300, MRPS7,
TADA3, SPTSSA, DPP9, SLC7A5, FANCI, PTP4A1, SUMO2, MDH2, SMARCD1, LAGE3, COXFA4, SLC25A26, KDM1A, CUL2, CEBPA, SEPHS2, STAG2, FBXO7, GET1, RFWD3, MGAT1, CXXC1, BRPF1, POT1, RAB5C,
MRPL50, CHTOP, GOLGA8N, IMPDH2, GFM2, PRAMEF18, COX4I1, USP17L13, KMT2D, HNRNPA2B1, ATAD5, FBXO11, ZNF143, LIG1, VPS54, CIP2A, PPM1D, NDUFC1, CMTR2, RDH5, LRP8, MAPK6, COX11, SSBP1, TMEM242,
XRCC2, TPK1, PCGF1, MAP2K2, COG7, MED16, C1QBP, ERAL1, UNC50, IST1, TRNAU1AP, ERCC4, INTS10, MED23, OR4C46, HEATR3, RBM15, GIGYF2, RPS10, DPH1, PAGR1, MICU1, MTFMT, OR6C6, MDM2,
TRIM61, VPS45, ZZZ3, MRPS15, PARL, MBTPS2, ELOF1, CLPB, WDR70, FH, BCS1L, UBAP2L, IER3IP1, MTRFR, DPH2, ATMIN, SS18, VPS36, TXN2, PDSS1, HMBS, RNASEH2C, FIS1, TRMT61A, YJEFN3,
UQCRB, MTX2, TWNK, FDX1, SUPT20H, COX6B1, KRTAP5-1, MBTD1, SLC38A2, PUS1, ABRAXAS1, EXOC4, MCAT, KDM8, TCERG1, VMA21, H3C4, MRPL2, GTPBP8, PDSS2, KRTAP21-1, CABIN1, NDUFA10, UQCC3, LGALS9B,
TADA2B, MZT2A, CHD1, MRPL22, MTERF4, SLC31A1, CEP43, CREBBP, CCDC47, TACC3, CBLL1, ISCA1, POM121, ATP1B3, POLG, NME6, B3GNT2, DDX28, NDUFB5, CLK2, UMPS, MRPL15, NASP, PPIP5K2, CAD,
CYB5B, STT3A, EARS2, BTAF1, MSL1, SMS, PSIP1, RPL36A, BORCS8, NIPBL, IRF2BP2, TAF4, SCO2, BARD1, GTPBP10, RPS6KA1, MRPL23, HCCS, HEMK2, PNISR, MICOS13, TSPAN31, UQCC1, PSMG1, DHX29,
FAM168A, FASTKD5, COA7, PI4KB, OR1E2, SP2, MED25, DHX30, SEPSECS, HLX, KLHDC3, LIAS, ECSIT, GFM1, DARS2, FANCD2, UBE2J2, PPOX, MRPS2, LIPT1, MRPS31, MTF1, IER5, RANBP1, CTDNEP1,
COG6, MRPL24, SLC25A1, TACO1, SIRT7, NDUFA2, PREPL, HARS2, PTAR1, FAF2, OR4K1, H3C2, HNRNPA0, FARS2, PDCD6IP, PLAGL2, NSUN4, SYNCRIP, ZNF706, IBA57, LEO1, EMC8, RAB6A, MCMBP, RRAGA,
RPUSD3, QRSL1, PQBP1, ZNF468, MRPS17, UNC45A, OR2T27, BAZ1B, TSEN34, BRIP1, TAF5L, GATB, TADA1, FOXK1, PDS5A, PTMS, DSCC1, PAXIP1, COX6C, LARS2, AHR, PRDX2, MRPL42, KATNB1, NDUFS2,
MRPL48, CTDSPL2, GATAD2A, GTF2H5, HELZ, CASC3, UQCC2, CTC1, TRIM28, SETD1B, NDUFA6, MED7, PHF12, NSMCE2, DHODH, UBE2T, ZNF521, BLTP2, LAMTOR4, TUFM, COQ2, STXBP3

Gene list: OCI-AML2
